GO term: membrane raft assembly
Species: Canis lupus familiaris
Database: Gene Ontology annotations
Description: The aggregation, arrangement and bonding together of a set of components to form a membrane raft, a small (10-200 nm), heterogeneous, highly dynamic, sterol- and sphingolipid-enriched membrane domains that compartmentalizes cellular processes.
Identifier: GO:0001765
Synonyms: lipid raft assembly
Parent terms: is a membrane raft organization; is a membrane assembly
Child terms with annotated genes: plasma membrane raft assembly (6)
Aspect: biological process
Evidence codes: IEA electronic annotation

Genes annotated directly (1):
- LRCH4 (leucine rich repeats and calponin homology domain containing 4): involved in, IEA

Further genes annotated to more specific terms (6):
- CAV1 (caveolin 1)
- CAV2 (caveolin 2)
- CAV3 (caveolin 3)
- ILK (integrin linked kinase)
- IQGAP1 (IQ motif containing GTPase activating protein 1)
- PACSIN2 (protein kinase C and casein kinase substrate in neurons 2)
